KCNH5 (Homo sapiens): relations recorded in MSigDB transcription factor motif sets

KCNH5 has its expression controlled by AR; E2F1; EGR1; EGR2; EGR3; ESR1; FOXF2; GATA1; GATA6; GTF3A; LEF1; LHX3; MAZ; MYOD1; NR3C1; PGR; PITX2; TCF3; VSX1; ZBTB14; ZEB1.